Gene set: GOBP_ASTRAL_MICROTUBULE_ORGANIZATION
Species: Homo sapiens
Database: MSigDB 2026.2.Hs, GO biological process
Description: astral microtubule organization
Exact source: GO:0030953

Members (15):
- CPAP (centrosome assembly and centriole elongation protein)
- CLASP1 (cytoplasmic linker associated protein 1)
- EZR (ezrin)
- TPPP (tubulin polymerization promoting protein)
- LIMK2 (LIM domain kinase 2)
- TACC3 (transforming acidic coiled-coil containing protein 3)
- MISP (mitotic spindle positioning)
- RAB11A (RAB11A, member RAS oncogene family)
- PLK1 (polo like kinase 1)
- TACC2 (transforming acidic coiled-coil containing protein 2)
- PDE4DIP (phosphodiesterase 4D interacting protein)
- DLG1 (discs large MAGUK scaffold protein 1)
- TACC1 (transforming acidic coiled-coil containing protein 1)
- KPNB1 (karyopherin subunit beta 1)
- NUMA1 (nuclear mitotic apparatus protein 1)
